Organism: Mus musculus
Source: miEAA, miRTarBase mature

microRNAs (1):
mmu-miR-3074-1-3p

microRNA set: Brix1
